GO term: diadenosine triphosphate catabolic process
Species: Homo sapiens
Database: Gene Ontology annotations
Description: The chemical reactions and pathways resulting in the breakdown of diadenosine triphosphate, a derivative of the nucleoside adenosine with three phosphate groups attached.
Identifier: GO:0015964
Synonyms: diadenosine triphosphate breakdown; diadenosine triphosphate catabolism; diadenosine triphosphate degradation
Parent terms: is a diadenosine polyphosphate catabolic process
Aspect: biological process
Evidence codes: IBA biological aspect of ancestor; IDA direct assay

Genes annotated directly (1):
- FHIT (fragile histidine triad diadenosine triphosphatase): involved in, IDA PMID:8794732; IBA
